Organism: Homo sapiens
Source: Harmonizome dataset GeneRIF Biological Term Annotations
Set type: biological term
Association: gene-biological term associations from literature-supported statements describing functions of genes
Measurement: association by literature curation

Genes (63):
MUC5AC, SOX10, HRH4, FAAH, NOS1, IL1B, SOX8, GDNF, SLC5A7, CAMK2G, CHRNB4, MME, CITED2, MYLK, BBS2, HTR3B, ZEB2, NOD1, TLR4, SOX9, KRT7, LEP, HRH2, HRH1, DUSP3,
IHH, HLA-DRB1, BMPR1A, VIP, SHC3, HRAS, P2RX2, NRG1, S100B, CALD1, HTR3A, TMEM100, DEFB4A, HRH3, LY96, RET, DEFA6, CASP4, PRMT1, KCNN1, SNCA, CHRNA3, SLC18A3, PANX1, BCL2,
IFNG, ADRB3, CAMP, CALCRL, DEFB1, ACTG2, RAMP1, GFAP, PTK2, FPR1, DEFA5, TGFB1, CFTR

Gene set: enteric
